Organism: Homo sapiens
Source: Harmonizome dataset NURSA Protein Complexes
Set type: protein complex
Association: protein-protein complex associations by identification of protein in complex recovered using IP-MS
Measurement: protein complex by immuno-precipitation followed by mass spectrometry

Genes (138):
NUMA1, DNM2, FNBP4, POLR1A, GNL3L, FAM177A1, IQGAP2, RFC4, EIF4A3, PHKA1, POLDIP3, RBM25, PHKA2, RAVER1, ZBTB2, TRIM29, EEF1A2, POLR1C, KPNA1, HSPA8, DDX3Y, RPA2, TRIM28, GTF2I, HSP90AA1,
TOP2A, TUBA1B, IGFBP3, MDC1, RACGAP1, RIF1, U2AF2, HSP90AB1, U2AF1, PHF8, SPATS2L, TOP1, EIF4A1, RPA1, HEATR1, RFC3, DDX5, GATAD2B, DDX17, MAD1L1, POLR2E, PDCD10, PHKB, TCOF1, CBX8,
PCBP2, NUDT21, DDX47, DSP, DDX46, SMARCE1, GTF3C2, MATR3, TPR, SYNE1, SRRM2, PSMD2, NPM1, U2SURP, PIKFYVE, QKI, MTCL2, RPS27A, COPG1, HCFC1, HSPB1, SPTBN1, GTSE1, ZNF639, FAM53A,
RUVBL2, FILIP1, EEF1A1, PARP1, PTPN13, RENBP, FGD6, DHX57, C4B, TUBB, SHOC1, PAWR, PRKACG, POLR1B, SNRNP200, CKAP5, MAP1A, HSPA1B, HRNR, SYNE2, WRNIP1, MKI67, PRKDC, XPO1, RPRD2,
NOLC1, HSPA1L, HNRNPU, HNRNPM, TARDBP, EIF4A2, DDX52, EPN2, MSH2, POLR1G, KIF22, TOP2B, OXCT1, SMC4, EIF4ENIF1, PHKG2, HSP90B1, NOP56, HNRNPK, ACTC1, RANBP2, EFTUD2, DDX39A, TARBP1, NRXN2,
ZRSR2, MLH1, ELOA, HSPA5, PTBP1, KIF23, CALD1, TUBA3E, GUSB, HDAC1, ADSL, POLR1E, SMARCA4

Set: BL2801 (CCNA1)
